# autosomal recessive spinocerebellar ataxia 23

Organism: Xenopus laevis
Source: Alliance of Genome Resources disease annotations
Evidence codes: IEA electronic annotation

An autosomal recessive cerebellar ataxia characterized by epilepsy, intellectual disability, and gait ataxia that has material basis in homozygous or compound heterozygous mutation in the TDP2 gene on chromosome 6p22.3.

Associated genes (1):
- tdp2.S (tyrosyl-DNA phosphodiesterase 2 S homeolog): implicated via orthology, IEA based on TDP2 (Hsa)

Identifier: DOID:0111613
Synonyms: autosomal recessive cerebellar ataxia-epilepsy-intellectual disability syndrome due to TUD deficiency; SCAR23
Parent terms: is a autosomal recessive cerebellar ataxia
